SHANK2-AS2
Homo sapiens, Enrichr library lncHUB lncRNA Co-Expression

Set type: genes whose expression correlates most with the named gene across public RNA-seq samples
Resource: https://amp.pharm.mssm.edu/lnchub/

Genes (100):
ARID2, USP17L2, ANKRD36B, ZBTB37, CCDC7, BDP1, ULK4, OR14K1, NSD1, VPS13B, ZNF678, PBOV1, ZNF91, ZNF484, HMBOX1, ANKRD36, TAS2R4, POTEI, BAZ2B, SHANK2, SLFN12L, NBPF14, TAS2R31, OR1L4, DNAH14,
SPICE1, NEBL, GPR52, USF3, TAS2R30, OR51I2, KIAA1328, OR13G1, NOTCH2NLA, MBD5, RNF113B, NBPF10, ASH1L, POTEC, PRSS48, IFNA6, GARIN6, DUX4, ZNF717, OR14A2, ZNF407, ZNF782, NBPF26, BRWD1, SHPRH,
ANKRD30A, LDLRAD4, MTRNR2L12, HAPSTR1, DEFB108B, SPATA31G1, GREB1L, KCNRG, OR1L6, ALMS1, ZBTB20, INO80D, ZBED6, CLMN, TAS2R3, NBPF19, ANKRD26, CPLANE1, POU5F2, STH, CEP350, ZNF519, ZNF460, TTC6, KIAA0825,
ZNF236, BLTP1, SPATA12, OR9A2, PATJ, BIRC6, ZNF814, ZNF417, USP17L7, LRBA, ATXN7, ANKRD30B, UBN2, ZNF805, ZNF587B, IFNA5, ADAM20, RNF169, PHC3, RC3H1, DIP2C-AS1, CHD2, TNRC6B, TASOR2, KMT2C
